Organism: Gallus gallus
Source: Gene Ontology annotations
Aspect: biological process
Evidence codes: IEA electronic annotation

Genes annotated directly (2):
- GLDC: involved in, IEA
- SHMT1 (serine hydroxymethyltransferase 1): involved in, IEA

Further genes annotated to more specific terms (6):
AMT, GCSH, LOC101747660, AGXT, AGXT2, SARDH

GO term: glycine metabolic process
The chemical reactions and pathways involving glycine, aminoethanoic acid.
Identifier: GO:0006544
Synonyms: glycine metabolism
Parent terms: is a proteinogenic amino acid metabolic process
Child terms with annotated genes: glycine biosynthetic process (4); glycine catabolic process (4)
